microRNA set: mir-4803
Species: Homo sapiens
Database: miEAA, miRBase Family precursor

microRNAs (1):
- hsa-mir-4803
